# short QT syndrome

Organism: Rattus norvegicus
Source: Alliance of Genome Resources disease annotations
Evidence codes: IEA electronic annotation

A heart conduction disease that is characterized by heart arrhythmia defined as a short QT interval on an EKG (less than 300 ms) that does not significantly change with heart rate, tall and peaked T waves, and a structurally normal heart.

Associated genes (5):
- Kcnj2 (potassium inwardly-rectifying channel, subfamily J, member 2): implicated via orthology, IEA based on KCNJ2 (Hsa)
- Slc4a3 (solute carrier family 4 member 3): implicated via orthology, IEA based on SLC4A3 (Hsa), slc4a3 (Dre)
- Kcnh2 (potassium voltage-gated channel subfamily H member 2): implicated via orthology, IEA based on KCNH2 (Hsa), Kcnh2 (Mmu)
- Kcnq1 (potassium voltage-gated channel subfamily Q member 1): implicated via orthology, IEA based on KCNQ1 (Hsa)
- Kcnh6 (potassium voltage-gated channel subfamily H member 6): implicated via orthology, IEA based on kcnh6a (Dre)

Identifier: DOID:0050793
Parent terms: is a heart conduction disease; is a syndrome; is a Cardiac Arrhythmias
